# negative regulation of clathrin-dependent endocytosis

Organism: Mus musculus
Source: Gene Ontology annotations
Aspect: biological process
Evidence codes: IBA biological aspect of ancestor; IEA electronic annotation; IMP mutant phenotype; ISO sequence orthology; ISS sequence or structural similarity

Any process that stops, prevents or reduces the frequency, rate or extent of clathrin-mediated endocytosis.

Genes annotated directly (5):
- Neu3 (neuraminidase 3): involved in, IEA; ISO
- Sh3gl3 (SH3-domain GRB2-like 3): involved in, ISO
- Syt11 (synaptotagmin XI): involved in, ISO
- Ubqln2 (ubiquilin 2): involved in, ISS; IEA; ISO
- Unc119 (unc-119 lipid binding chaperone): involved in, IMP PMID:19781630; IBA

Identifier: GO:1900186
Synonyms: down regulation of clathrin coated pit-dependent endocytosis; down regulation of clathrin-dependent endocytosis; down regulation of clathrin-mediated endocytosis; down-regulation of clathrin coated pit-dependent endocytosis; down-regulation of clathrin-dependent endocytosis; down-regulation of clathrin-mediated endocytosis
Parent terms: is a negative regulation of receptor-mediated endocytosis; is a regulation of clathrin-dependent endocytosis
Regulates: negatively regulates clathrin-dependent endocytosis
